1-butanol
Homo sapiens, DSigDB

Evidence: PubChem bioassay activity

Targets (1):
- DRD3 (dopamine receptor D3)
